Gene set: PMC12464728-HSR2-8-e71283-s008.pdf-370-TEF_TEF
Species: Homo sapiens
Database: Harmonizome dataset Rummagene Transcription Factor Associations 2026
Study: PMC12464728
Set type: transcription factor
Association: gene-transcription factor associations from automated text-mining of biomedical literature
Measurement: association by text-mining

Genes (46):
ASCL1, CDC5L, DNMT1, FOXC1, HELT, HOXA4, HOXB3, HOXB5, HOXB6, IRX5, KMT2A, MBNL2, MYF6, MYSM1, NANOGNB, NFYB, NOBOX, PATZ1, REST, RFX6, SIX4, SON, SOX10, TBX6, TFDP3,
ZBTB22, ZBTB40, ZBTB45, ZFP41, ZNF124, ZNF135, ZNF138, ZNF408, ZNF486, ZNF490, ZNF514, ZNF560, ZNF564, ZNF567, ZNF57, ZNF646, ZNF664, ZNF674, ZNF687, ZNF718, ZNF85
